NCIH2009 LUNG
Homo sapiens, Enrichr library Cancer Cell Line Encyclopedia

Set type: genes highly expressed in a cancer cell line relative to other lines
Resource: https://portals.broadinstitute.org/ccle/home

Genes (68):
ACVR1C, ALG10, ATP8B3, BRAF, BRDT, C14orf39, CAB39, CDC73, CHST4, CLCA3P, COX6B2, COX8C, CPD, DRC10, FAM228A, FLJ35816, FTCD, GJA8, GUSBP1, H1-1, HLA-G, IL1RAPL1, JCAD, KHDC1L, KRTAP4-1,
LDHC, LINC00460, LMBRD2, LOC100130894, LOC100379224, LOC100505875, LOC100506012, LOC100506791, LOC100506930, LOC100507140, LOC100507429, LOC100631378, LOC339894, LOC375196, LOC728485, LRRN1, MEIOC, NPEPPS, NSUN2, NUP155, PCP4L1, PRKAA1, PTH2R, RNF212, RP1,
SAP25, SHOC1, SLC9D1, SLCO6A1, SOX21, SOX30, SSX5, TDRD9, TMPRSS11E, UBA6, WFDC3, ZFR2, ZNF114, ZNF208, ZNF556, ZNF560, ZNF718, ZNF876P
